# C1orf21

Organism: Homo sapiens
Source: miEAA, NPInter precursor

microRNAs (3):
- hsa-mir-32
- hsa-mir-6838
- hsa-mir-107
